Organism: Xenopus laevis
Source: Alliance of Genome Resources disease annotations
Evidence codes: IEA electronic annotation

Associated genes (2):
- myh6.L (myosin, heavy chain 6, cardiac muscle, alpha L homeolog): implicated via orthology, IEA based on MYH6 (Hsa)
- myh6.S (myosin, heavy chain 6, cardiac muscle, alpha S homeolog): implicated via orthology, IEA based on MYH6 (Hsa)

Disease: dilated cardiomyopathy 1EE
A dilated cardiomyopathy that has material basis in mutation in the MYH6 gene on chromosome 14q11.2.
Identifier: DOID:0110453
Synonyms: CMD1EE
Parent terms: is a monogenic disease; is a dilated cardiomyopathy
